GO term: regulation of intestinal epithelial structure maintenance
Species: Danio rerio
Database: Gene Ontology annotations
Description: Any process that modulates the rate, frequency, or extent of intestinal epithelial structure maintenance, a tissue homeostatic process required for the maintenance of the structure of the intestinal epithelium.
Identifier: GO:0060730
Parent terms: is a regulation of digestive system process
Regulates: regulates intestinal epithelial structure maintenance
Aspect: biological process
Evidence codes: IMP mutant phenotype

Genes annotated directly (1):
- ace (angiotensin I converting enzyme (peptidyl-dipeptidase A) 1): acts upstream of or within, IMP PMID:38891786
